Organism: Mus musculus
Source: RegNetwork

Targets (19):
Sp3, Smap1, Gpm6a, Vegfd, Hnrnph2, Nsmce4a, Rnf220, Ccdc150, Myt1l, Ube2q1, Rhoa, Azin1, Etl4, Zfp281, Ccdc85a, Stxbp3a, Nr3c1, Sirt1, Crebrf

Regulator: mmu-miR-154-3p
